TRB2 binding targets
Arabidopsis thaliana, Plant Cistrome DAP-seq (O'Malley et al. 2016)

Family: MYBrelated
Product: Homeodomain-like/winged-helix DNA-binding family protein
GEO sample: GSM1925530
Assay: DAP-seq on PCR-amplified, unmethylated leaf genomic DNA
Peaks: 255
Target rule: peak summit from 1,000 bp upstream to 200 bp downstream of the gene start

Genes with a peak near their start (71):
AT5G10340, AT4G05380, AT1G74456, SNOR111, AT5G62950, TAFII21, AT1G47578, UBC30, AT4G22870, AT1G75960, AT2G08986, AT5G53486, AT1G43140, MIR159a, AT2G17360, AT2G17960, AT3G41979, AT3G56770, AT4G21010, AT3G54085, AT1G74453, AT5G28465, AT3G02560, AT3G17560, RBP47C,
ARPC1B, AT3G17550, AT5G04320, EBF2, AT2G06420, AT3G06700, PRX52, AT5G56370, XDH2, AT3G56780, AT2G20440, CDKD1;1, AT4G01355, AT1G66850, AT5G18720, AT4G05553, AT5G25757, AT2G07687, AT1G67160, AT2G11773, AT1G33970, AT1G02870, AT3G06710, AT2G16586, AT2G01023,
AT5G64190, GAD4, AT4G21110, DRNL, AT3G28330, AT1G12015, AT2G36485, AT3G58560, AT4G21020, PMI2, PCNA1, AT2G04850, AT1G55070, AT1G10300, AT3G59230, AT2G01010, AT5G57200, UPF3, AT5G04310, AT1G40390, MAC5A
